response to L-glutamate
Homo sapiens, Gene Ontology annotations

Any process that results in a change in state or activity of a cell or an organism (in terms of movement, secretion, enzyme production, gene expression, etc.) as a result of an L-glutamate stimulus.

Identifier: GO:1902065
Parent terms: is a response to amino acid; is a response to nitrogen compound; is a response to oxygen-containing compound
Child terms with annotated genes: cellular response to L-glutamate (8)
Aspect: biological process
Evidence codes: IDA direct assay; IEA electronic annotation

Genes annotated directly (1):
- TMBIM6 (transmembrane BAX inhibitor motif containing 6): involved in, IDA PMID:21075086

Genes annotated directly: involved in, IEA (9):
TUBA1A, TNF, HCN1, KCNB1, GHSR, PCNA, CREB1, AIFM1, HPCA

Further genes annotated to more specific terms (7):
- PRKN (parkin RBR E3 ubiquitin protein ligase)
- BCL11A (BCL11 transcription factor A)
- GRIN2D (glutamate ionotropic receptor NMDA type subunit 2D)
- AMIGO1 (adhesion molecule with Ig like domain 1)
- GRIA1 (glutamate ionotropic receptor AMPA type subunit 1)
- FYN (FYN proto-oncogene, Src family tyrosine kinase)
- BAIAP2 (BAR/IMD domain containing adaptor protein 2)
